Organism: Homo sapiens
Source: Rat Genome Database disease ontology annotations
Evidence codes: EXP inferred from experiment; IAGP association of genotype and phenotype; IDA direct assay; IEA electronic annotation; IEP expression pattern; ISO sequence orthology

Genes annotated directly (16):
- ABCC6 (ATP binding cassette subfamily C member 6): IEA from GAD PMID:15118671
- APOA4 (apolipoprotein A4): IEP PMID:226830
- APOA5 (apolipoprotein A5): IAGP from ClinVar PMID:18324930; IAGP PMID:18468520
- APOC2 (apolipoprotein C2): IEP PMID:1468157 | susceptibility, IAGP PMID:16153625
- APOC3 (apolipoprotein C3): EXP from CTD PMID:2022742
- APOH (apolipoprotein H): IEP PMID:6613192
- CETP (cholesteryl ester transfer protein): EXP from CTD PMID:2215607
- HNF1A (HNF1 homeobox A): susceptibility, IAGP PMID:12788852
- LIPC (lipase C, hepatic type): EXP from CTD PMID:18160998; IAGP PMID:15941898; IEP PMID:11427226; 1 more
- LMNA (lamin A/C): IAGP from ClinVar PMID:17377071
- OPA1 (OPA1 mitochondrial dynamin like GTPase): IAGP from ClinVar PMID:25741868
- POC1A (POC1 centriolar protein A): IAGP from ClinVar PMID:25741868
- PON1 (paraoxonase 1): EXP from CTD PMID:15324535 | treatment, IDA PMID:15324535
- PPARA (peroxisome proliferator activated receptor alpha): EXP from CTD PMID:10828087
- SERPINF2 (serpin family F member 2): IEP PMID:6121140
- WRN (WRN RecQ like helicase): IAGP from ClinVar PMID:16673358

Further genes annotated to more specific terms (72):
ABCA1, ABCA5, ABCA8, ADRB2, AGK, AGMO, AGPAT5, AMPD1, APOA1, APOA2, APOB, APOB3'MAR, APOE, ATP8A1, BPNT1, CCKBR, DGKG, DGKH, EPHX2, ESCO2, FFAR1, FNTA, GHR, GK, GPD1,
GPIHBP1, HACL1, HMGCR, INPP4B, INPP5F, LACTB, LDLR, LDLR-AS1, LDLRAP1, LOC106560211, LOC129929773, LPL, MBTPS2, MEFV, MIB1, MMP9, MTTP, NAPEPLD, OCRL, OLR1, OXSM, PCSK9, PHKG2, PIBF1, PIK3C2G,
PIKFYVE, PIP5K1B, PLA1A, PLCB4, PLEKHA3, PLEKHA5, PON2, PPP1R17, RBP4, RCHY1, SAMD8, SCARB1, SERPINE1, SLC27A2, SMARCA4, SPTLC2, SPTY2D1, SQLE, ST6GALNAC1, ST6GALNAC5, STAP1, UGGT1

Disease: Hyperlipoproteinemias
Conditions with abnormally elevated levels of LIPOPROTEINS in the blood. They may be inherited, acquired, primary, or secondary. Hyperlipoproteinemias are classified according to the pattern of lipoproteins on electrophoresis or ultracentrifugation.
Identifier: DOID:9007571
Synonyms: Hyperlipoproteinemia
Parent terms: is a familial hyperlipidemia
Child terms with annotated genes: cholesterol-ester transfer protein deficiency (5); familial GPIHBP1 deficiency (1); hyperlipoproteinemia type V (1); hyperlipoproteinemia type IV (1); familial lipoprotein lipase deficiency (4); hyperlipoproteinemia type III (5); Hyperlipoproteinemia Type II (75)
